Set: meninges hemangiopericytoma
Species: Homo sapiens
Database: Harmonizome dataset DISEASES Text-mining Gene-Disease Association Evidence Scores
Set type: disease
Association: gene-disease associations from automated text-mining of biomedical literature
Measurement: association by text-mining

Genes (18):
NAB2, IGF2, CD34, HEY1, STAT6, NCOA2, F8, LIG3, IGFBP3, VIM, IGF1, HBA1, HBA2, DNMT3B, INS, B3GAT1, GFAP, CHGA
